Field CA3, stratum lacunosum-moleculare
Mus musculus (genes given as human orthologs), Harmonizome dataset Allen Brain Atlas Adult Mouse Brain Tissue Gene Expression Profiles

Set type: tissue
Association: gene-tissue associations by differential expression of gene across tissues
Measurement: gene expression by in situ hybridization

High expression (810):
RAB5A, TMOD2, BOK, AP3S1, PIK3R2, SLC1A1, GABRB3, GPM6A, RPL31, AGO1, PAF1, KLK8, FAM32A, SCN8A, LATS2, FBXO34, CDK14, AKT3, DARS1, ZDHHC23, PPP1R9B, PHF14, MAPK8IP2, CHST2, ATP6V1D,
IL1R1, FLAD1, RGS14, VPS35, MDM4, P4HB, TADA1, WASF1, FAT4, PIBF1, MAP2K4, LRRN2, ERN2, TAOK1, DLAT, CCBE1, ISCA1, FGFR1OP2, AHCYL2, NEUROD6, FAAH, SGIP1, RNF122, ELK1, TMEM106B,
PRKAG2, FUCA1, EPN2, SLC24A3, GABRA5, SLC26A1, GALNT17, SBF1, RAB3A, HINT3, PTP4A2, SLC9A2, SIPA1L3, ST6GALNAC6, TUT7, CABIN1, CAMTA2, WDR12, MRPS33, ISLR2, TBC1D10B, GNPTAB, MAT2B, SLC36A2, RCHY1,
CTTN, CDK7, SRSF6, MCUR1, BCAS2, RAD51, ARHGEF26, TOMM34, NAA35, DYRK1A, NR4A3, SLC2A6, RAB3IP, WASHC3, BMS1, DMAP1, SH3RF1, SMAD3, LPL, SET, NRP1, TGFB2, CNKSR2, RNF128, TRPC4AP,
HMG20A, DRG1, SEMA3E, ZNF277, ABI1, SEPTIN9, SLC4A7, IFNGR2, RSPO1, WSB2, STK25, SNX2, KLC1, MRPL50, HSPA2, CSNK2A1, CZIB, CFAP36, EPHA6, ARF3, RTP4, PTPRG, CPOX, RPL5, SH3BP5,
TMEM59L, NMT1, HTR3A, FKBP8, CLSTN2, TMEM9B, RNF182, HSH2D, CHST11, DHX33, ARL15, TIMM29, PPP2CA, B4GALT6, CDC26, HDAC1, AK4, ORAI2, ZFP91, RBM22, EIF3H, EPS15, CSTF3, MRTO4, MAPK7,
HARBI1, CACNG8, WARS2, SLC39A6, SEPHS1, TPM3, SRR, DNAJA4, ZNF652, FYN, NSMCE3, MMD2, THNSL2, C5orf34, OGFRL1, STIM2, PSMA1, UBE2G2, VPS26C, MAS1, FER, ARHGEF25, BRAF, ADCY9, EPHA4,
IDH3A, MTX1, MRPL30, EHD3, GGA1, PPIB, U2AF2, MED29, SLC44A5, TNRC6C, PRR29, MYL6, NPTX1, RAPGEF2, RMND5B, DOCK4, NT5DC3, ZMAT2, ARHGAP39, PKP2, PCDH20, FOXN2, ODR4, SHISA6, NUMBL,
HSPA4, DERL1, EPHA7, ANAPC16, CD109, SPNS2, TSPYL1, ALAS1, CDC42SE2, MTMR1, CD40, NCOR1, COQ8A, CPT1C, PMM1, EFNA3, ATP5PD, SIRAL2, GNAO1, NFKBIZ, FBXO22, SLC26A4, KIFAP3, CAPZB, ARFGEF3,
ZNF706, AMZ2, PORCN, GNAQ, HNRNPL, CRIM1, ESF1, KIF1C, PTGS2, RECQL4, NVL, THYN1, MRPL11, GAPT, RERG, CLOCK, JAGN1, BCL9, FBXW11, CERS1, KCNQ2, ACKR3, ATP13A3, SPINK8, KCNJ6,
ACVR1, KIAA1191, NEU1, PRRC1, PDZD11, FOXK1, UBE2C, FGF5, COMMD1, SH3BGRL3, GABRA2, PIP5K1B, ANXA11, MSL2, PPFIA2, NSUN2, ASH1L, CAMK1D, RBM5, ATP6V0A1, ARPC2, CRMP1, CDH9, KCTD12, HSPBAP1,
TOPORS, SUPT6H, SSNA1, IL12A, GMPPB, C11orf68, CHCHD5, CCNG2, ARL2BP, DHRS7B, PPDPF, DGKG, RNASEK, ARPC5, MATR3, H2BC4, RPF2, ZAP70, AFF3, COPZ2, TRHDE, OLFML2B, NARS2, RAB24, IYD,
BORCS5, OSTM1, ADGRB3, IQGAP2, SDCBP, HIPK4, PCNX1, GRIN2A, HABP2, EXOC4, ACTR3, FIBCD1, PGBD5, RNFT2, CRISPLD1, MYO5B, KSR1, HBS1L, DNAJC14, LRRC8D, MUC20, LAPTM5, MFAP3, TDO2, SOCS2,
ABHD17C, ATP6V1A, PPM1E, SUSD6, TPST1, ADNP, CSTF2T, CNIH2, ASPHD2, SWSAP1, CLVS2, SH3GL1, SLC75A1, PPFIA3, ZHX3, GLO1, KPNA3, AP5Z1, MYCL, MGAT4A, SMOC2, FOXG1, PPP3CB, DIS3L2, APH1A,
COL4A2, MARS2, SF3B3, THOP1, KCTD4, GRIK4, TAX1BP1, MFSD11, RPS7, SKIDA1, EI24, NPY2R, DDHD2, ITGA7, RPS6KL1, UBE2E2, C9orf78, STARD13, PDCD4, GPR161, QRICH1, CYCS, TENT4A, AKAP11, CAB39,
NDUFAF3, TBC1D13, KAT7, TIPE3, C2CD5, DTWD1, FYB2, PLPP5, CDH11, HIGD2A, MRPL53, CHTF8, BTBD3, CNTN1, RPL22, VAMP2, DCC, CACTIN, EDF1, CNRIP1, EIF4E3, HPS6, DDX10, DNASE1L2, SOWAHA,
BRF1, XTBD1, CHIT1, MINDY3, CBR4, STEEP1, PYGB, FBXO21, DPP8, BCL11A, CTDNEP1, SEC13, CHRNA7, EGLN3, ZNF189, LRP12, GRPEL2, ATAD2, PFKL, CRLF1, PAQR9, PHF20, ITGBL1, LNX1, CLDN19,
PSMD5, ZNF286A, COPB2, NR3C2, TFIP11, ENTREP2, PYGO1, STK38, ACSL4, RPL7, NSD3, RNF167, XPO7, UBE2B, ARK2C, AFDN, IMP3, ZRANB3, TDRD5, LGI1, CPNE4, BCL2L2, COMMD3, DEFB116, GNG10,
EXOC6, MBLAC2, PCGF6, PFN1, FAM167A, CTRB2, RNF19A, RAB8B, CSNK2B, VPS13C, WDR47, IPPK, DSCAML1, THAP11, TOR1A, CAP2, YPEL2, TSC2, MPV17, PDIA6, FGF13, AHDC1, DSP, PHYH, ERRFI1,
RPL11, ARL6IP5, BANF1, MATN2, ECHDC2, LYST, SNCA, GSE1, ALLC, GDF5, SORBS1, ENSA, IPO13, SYNCRIP, SMS, FGF17, POLR2G, NFIB, CCND2, PARP1, SNRNP40, MRPS18C, TMUB2, NDC80, PDIA3,
NT5M, MYRIP, FANCD2, SEC61A1, LCMT1, KLHL26, TNFRSF25, VTI1B, ACAP2, RNF10, DCAKD, CDC40, DSTYK, VWA3B, AMER3, MCL1, SELENOK, NBR1, KATNAL1, ADORA1, GALNT18, SHC2, PRICKLE2, COX20, TRIM33,
TRAIP, NCOR2, DOHH, GPR21, TLE1, LUZP2, TMEM8B, MICAL2, KCNIP2, ARPC1A, IPO11, HOMER3, MCU, RHOT2, DGKE, SLC41A1, NGF, ZBTB16, GLS, NFYB, KBTBD7, TNPO3, THPO, ZER1, WDR26,
ABCE1, CHRD, ANXA7, SCTR, SFTPA1, ARL5B, ORC6, ADD1, ATAD1, BTBD9, FBXW4, COG4, CELF5, CYP4F12, STK4, SP3, SNTA1, CALHM5, OSTF1, KLK10, PRSS35, ACTG1, COMMD10, CSE1L, NEK1,
CBLB, GLRX, BUD13, CA4, NOCT, EFNA1, PALMD, LCT, NADK2, ZBTB20, GAPVD1, RARG, EIF4EBP2, SLC9A4, TTC19, CUL9, TBP, ORC2, FAM169A, NETO1, LRRTM1, GATAD2B, GPN1, LMAN2L, ARFGAP3,
RBAK, ZXDC, MEAF6, RAP2B, GLRX2, AFF4, TRPS1, TELO2, COX7A2L, DBNDD2, DUSP4, RBM7, REPS2, CCT2, TCF4, PLEKHG5, DLG3, ADAM11, AGTPBP1, DOCK10, PKM, GPT2, NCK2, CCDC27, HAGH,
PJA2, UBE2Z, CHST10, KPNB1, KCNJ13, GMPPA, JPH1, GSTO1, PIGY, SNX12, SKIC2, EDEM2, CAMKK1, PLEKHA2, ZMYND11, AGAP3, ARSB, TFF1, SNX11, GDAP2, LCLAT1, SLITRK4, PLPPR4, TCP11L2, WBP11,
KBTBD2, ZNF469, QTRT1, SCN3B, POC5, TMEM167B, LRFN2, CRLS1, FAM131A, TAF9, COL7A1, XPNPEP1, ZDHHC5, SLIT3, ENC1, PIP4K2C, UBE2T, ATP5MK, TNPO2, RBM10, KIT, RSF1, SLC14A2, RARS1, KLHL2,
ETF1, RETREG2, LRRC73, DNAJC16, R3HCC1L, EIF3E, CFP, FAM220A, GOPC, METTL6, EFTUD2, CCDC85A, VPS4B, SULF2, NOP2, SNRPA1, CDH24, SERINC4, GPATCH8, TRIM23, SKIC8, FLRT3, WSCD2, PHIP, KLHL3,
MED20, P3H2, ZFYVE1, COMT, DHFR, AP5M1, PTPRU, PABPC1, SERPINA3, FRRS1L, PCDHGA5, FBXO11, RUNX2, KATNA1, B9D2, NUP85, TFPT, CSNK2A2, GPATCH1, INSIG2, FERRY3, TRMT6, ZNF382, SNF8, TFDP2,
SPMIP10, CNBP, CXCR4, DSN1, NXT1, PSMB2, HAPLN1, CERS6, GPKOW, EZR, UCMA, DAP3, TM9SF3, TFRC, CDC27, ARHGEF28, MLEC, DIMT1, KDM7A, SLC25A51, CSNK1A1, FAM149B1, DHRS7, VPS8, DENND2B,
GPHN, CIBAR1, TMEM87A, FOXN4, BCAP29, CNIH3, TVP23B, EIF4G1, TCAF1, CBL, SPESP1, ELP2, PRPF39, PRR14L, PPP1R37, GBP3, FBXL18, FHL2, ZFC3H1, SUCLG2, ADRA1D, TMEM74, MMD, TUBD1, SFSWAP,
MRPL38, FXR1, MRPL41, KIF26A, PCDHGA4, HNRNPUL2, ZBTB22, CORO1A, RAP2A, CIDEA, GPS1, DYRK2, UTP25, FAM162A, RALGPS2, ATL1, RMC1, ENOX1, RPS6KB1, NSMCE4A, MCTS1, BZW1, SPECC1, SORBS2, RB1,
FEM1A, CLPTM1L, EIF2AK3, MIMS2, RPN1, SMIM7, MRTFA, RBM11, TTC13, GOLGA2

Low expression (731):
OR10C1, CDH7, HIP1R, ARHGEF15, AICDA, IQCF1, POLK, DCAF12L2, OGFOD3, RFX1, NUDT4, LIPE, CYP3A7, KCNT1, GOLT1B, SESN3, EFNA5, TMEM236, RPS2, GALNT12, VWA5B2, TCF21, LY96, RIMS2, ADAMTS16,
OR52L1, WHRN, IFT27, VAT1L, NOVA1, BTC, CACNA2D2, OSER1, GRIA4, COL16A1, SLC8A3, ZNRF1, MEI1, LHX5, ZSCAN10, GATA2, TIMM22, GRM8, NRXN1, PTF1A, LFNG, DKK1, TFPI, GMNN, PCSK7,
ATP2B3, TACR3, FTCD, C1orf52, SNED1, BAIAP2L2, CDKN1A, FKBP6, SPTLC2, GPR153, OR6F1, TEX264, CDC42EP3, IFT172, DNMBP, FHIT, ZMIZ1, CD48, RND1, GTF2IRD1, CA8, MACROH2A2, TMEM163, DLST, GSTM1,
DNLZ, CPA6, GABRA3, BBS10, STK11, CDH18, CATSPER2, RCAN2, PADI4, PSMB11, APC2, HIRIP3, LOC100505478, ATG16L2, CRISP2, PBK, HOXD9, FGF12, CITED1, BRCA1, MEIS3, MICAL3, HLX, NUDCD2, TIMP2,
BBS2, ZNF385A, ART1, MBD3L1, PDE6D, STEAP3, AGBL2, RRM1, ZSCAN29, SAMD11, ENPP2, TAPBP, IER3, ISL1, GUSB, ISYNA1, DCT, PRR5L, GPAT4, LGR5, CEP63, KAZN, RTL8B, TAS2R60, ITGA10,
HOXB2, NHERF2, SYPL1, BLVRA, PODXL2, ZNF658, DDX17, RAB22A, GPR6, BARHL2, EPB41L3, LPIN1, SLC1A7, RGCC, ACLY, TRIM47, FIGN, SLC12A3, SLA, CFAP263, CORIN, DOK2, HDDC3, GLYR1, AVIL,
ADAMTS2, ZNF639, MRGPRD, CRYBG3, RNASE10, NYNRIN, APOBEC3B, ZNF516, MINAR1, LRIG3, XIAP, SPACA4, POLD1, ADAMTS4, UBD, CER1, CALB2, TM9SF4, KLHL25, SECISBP2, ABHD10, THBD, GPSM1, DDRGK1, PIK3C2B,
CHRM2, RSAD1, SPATA31F1, ARHGAP26, CTNNA3, MCOLN3, RBMS1, ABHD8, SAMD4A, RESP18, DENND2C, MARS1, C5AR2, SCNN1G, MYO10, TMTC4, CUX2, CHGA, MMRN2, AKAP12, ARID5B, RANGAP1, KRT40, MOK, RAD51C,
CAVIN4, EHF, VEGFB, ERG, PBX3, PI4K2B, PAIP2B, OR10S1, ZDHHC9, SPINT4, MZF1, NOC3L, UTRN, MEST, CHD6, S1PR2, TTC39A, OAT, PIGZ, ADGRE5, TATDN2, NPFFR2, ZIC3, ASTN2, LOC728392,
RIT2, PLCB4, FHOD3, ILDR1, RASA4, GRIP2, IGSF9B, TRAF3IP3, IFNAR1, REC8, XKR6, APBB3, SEPTIN10, PKP1, GSTCD, AMPD3, ALMS1, GPX5, PABPC4L, ANKRD34C, UBAP2, EBF3, CUL5, OR13J1, GDF15,
ANKRD11, GDPD5, FAM120A, SHH, MYOM2, ARRB1, KYAT1, LRP2BP, TMOD1, ARSA, RLBP1, ABCC9, BATF, SF3A1, RAN, CORO2A, NDUFS6, ADAMTS5, MAP6, DISP1, HAGHL, IGFBPL1, ETV6, SCAMP3, IDO1,
SEPTIN14, VWA8, HOXB13, TUBE1, RBM19, VPS37A, STRA13, FAM219B, HSF4, BEND5, MAB21L1, HES5, TXN, VPREB3, ASF1A, DNMT1, MANSC1, DNAAF9, APLN, FLYWCH2, CMTM4, GABRG1, KIF5A, JUP, RPSA,
GUCY1A1, SPDL1, CAPS2, RHPN2, CASKIN2, ST3GAL1, HLF, RBM38, NUDT15, TAF4B, TRAF5, MAP3K9, LMAN1L, AMOTL1, TUBA1B, AKT1, SLC38A10, TMEM65, LGMN, AMY2B, CDYL2, CIMAP2, ARL2, CNTN5, PHACTR4,
ANKRD23, SLC26A3, FAM149A, WWOX, SLPI, ACSM4, ATP10A, SEZ6L2, SAXO1, CDIN1, ZNF23, SIK3, SMOC1, PELO, NXPH4, TMEM64, EIF4G2, CNN2, CDK18, IMPDH1, PLA2G4A, KRT26, TDRD1, CDK2AP1, BHMT2,
VEGFA, CCR3, FOXD1, RNF152, FBXO5, TLR7, TJAP1, GRM3, PCDH11X, CNTN6, CDT1, C1D, SSPOP, ABCA2, KBTBD11, KIAA0040, SCRIB, RTL8C, DIP2B, PLD1, CUL4B, PPARGC1A, LYZL6, ZNF358, ATP1A1,
ARID1A, ALDH9A1, SNAPC1, NTRK2, GRK5, ADD2, TAP1, KRT32, ADAM29, GPR139, CST8, RPS6KB2, CTLA4, TMPRSS11A, UGDH, SLC20A2, RAD21, DDX59, MATCAP2, TAS2R40, GNL3L, SLC67A1, SERPINB1, CADM4, AXDND1,
GLRA3, COCH, NDN, SERPINB2, APP, RND2, HIVEP1, EHD4, OAZ1, PACC1, IL38, VILL, PEAR1, NMUR2, ARHGAP36, HHATL, DNA2, ATN1, PPP1R16A, PGAP1, SGK2, ZBTB7B, CLDN4, NAP1L5, ZC3H12C,
STXBP1, JAM2, TRIM66, DSG3, MCCC1, CBX8, RASSF8, ALS2CL, CAMP, KLHL36, RASSF2, FBXO36, NPHP3, KCTD8, CAMK2D, CTSV, SPP1, C6orf118, TLR2, PAQR4, ALKBH4, ARHGEF10L, TNRC6A, KCNH8, MARVELD3,
DNMT3B, HCAR2, ZNF598, TMEM185A, ETNPPL, DDHD1, PLIN4, CFAP20, ALDH1A2, FYB1, MAPK6, ELOVL1, FAM184A, MAPRE3, SRD5A1, SMPX, ZNF839, DMAC2, BPGM, CIDEB, CMIP, TARBP2, CHCHD10, SCN9A, PLP2,
PRUNE2, GRB7, GBX1, ABCA4, CDC42EP5, EGFLAM, SLC25A27, LY9, ANKRD61, DRAM2, L3MBTL4, LRRC8A, EVL, SIRT2, GATA3, CLEC4D, SEPTIN1, STMN2, APLP2, UTS2, FNBP1, GLB1L, LCN9, DNAJB4, PCYT2,
SLC17A6, BDKRB1, ASB9, ATG2B, HOXD10, IRX2, USP54, ARL10, ARHGAP10, NTF4, RPS27A, TNFRSF8, ITGB4, CCDC136, MSLN, SLC9B1, ZNF454, KIFC2, PRIMPOL, PROKR2, PNLIP, SPACA3, PPP1R26, PTCHD1, RAP2C,
NTS, KAT2B, EIF4EBP3, FAM50A, MRGPRE, RBM18, HP1BP3, NKG7, FXYD4, PLS1, ADCY10, IHH, POU3F2, SERPINA12, GMNC, PTN, NR1I3, ADAM17, ENTPD1, EIF3D, OCLN, CSTF2, SELENON, GAP43, HTR2B,
NDRG2, CDCP1, CARNS1, NHERF1, INTS4, ADGRG2, MYBL1, CCR2, TTC29, TIFAB, PITPNM3, DEPTOR, MAP3K20, GPANK1, MON1B, PPY, TGIF2LX, NRG2, ATP1B3, CDK2, LY6G5C, ABCB11, PPP1R18, TBXA2R, IGDCC4,
ADCYAP1, BRS3, ZNF280C, PILRA, P2RY10, HES3, KCNH2, PIP5KL1, PICK1, F2R, TFPI2, DBR1, IGSF1, SHD, ACIN1, PRSS50, HCRTR2, SGSM1, FAM20C, TCF7L2, CORO6, PAX3, MLXIPL, GPR141, DPP10,
GOT1, IL17RC, ETAA1, TTK, PRDX2, LIN28B, ACP7, TSHZ2, FGD6, ATP8B1, CHD2, GABARAP, ZNRF4, SLC22A24, H4C16, PLD2, NUDT18, PCSK4, PGLYRP1, DGAT1, ADGB, BCO1, FUCA2, DUSP10, CDH1,
DLL4, ARHGEF40, GPAT3, TAFAZZIN, MFAP5, TAS2R41, R3HDML, HIF1A, TRPM2, PRMT1, TCERG1L, MLANA, PDE9A, ISG15, LENG1, ESPL1, ABCC12, KMT2B, CPVL, FABP12, SOS2, PRDX4, SLFN5, SPATA20, TOR4A,
CFD, CRHR1, SLC38A2, KRT81, PTGFR, UGT3A1, EIF2S3, UNC45B, ETHE1, MTHFD1L, LRIG1, OR51T1, POLR3B, FLII, CLEC4M, CCDC184, CACUL1, FBRS, STMN1, ABCB9, SMARCA2, GRIN1, GALNT13, CYP27A1, CBLN3,
RMDN2, SCRN1, BRWD3, PPIA, CRLF2, FBXO3, SHC3, GRID2, ATP8B2, DNAAF11, FNDC11, CLEC7A, CNTN4, SNURF, RET, UGT2B28, SH3BP5L, BRCA2, SOX17, CREB5, TERB2, LRRC49, ITFG2, KCNA5, ASAH1,
REEP5, VSIG2, RIMS3, LILRA5, FBLN1, XIRP1, DRC4, ELMO1, FGF23, P2RY2, SARS2, PMEPA1, CTRL, RIPOR3, IRX1, BTG4, TSHZ1, KMT2A, MEOX2, JUN, TRAP1, CDKN1B, FRRS1, BMX, SFPQ,
DBP, DNAJC11, EAF1, DRC3, METTL21C, MEP1B
